Set: frontal pole, right, medial aspect
Species: Homo sapiens
Database: Harmonizome dataset Allen Brain Atlas Adult Human Brain Tissue Gene Expression Profiles
Set type: tissue
Association: gene-tissue associations by differential expression of gene across tissues
Measurement: gene expression by microarray

High expression (1160):
ARHGAP11A, H4C12, THOC2, PPP1R2, H4C11, CHMP2A, ADGRF1, ARMCX5, BCKDK, POC1A, PCDHA13, GDPGP1, CLDND2, GMPPB, GABRR3, TM9SF4, FASTKD3, ADAR, XKRX, CLDN20, KLK5, H4C13, JAZF1, KY, NBAS,
CD58, KRT83, TRAPPC5, COL26A1, SARS2, SAP130, PRAP1, SUV39H1, LINC02076, NLE1, GID4, ASGR2, FZR1, MT3, ST14, HTR3B, SRR, HCFC1, SLX9P1, TMPRSS11E, FLJ20712, ANKRD46, OSGIN1, MAD1L1, ACOT8,
FGF22, TRMT10C, PXMP4, FAHD2A, PRTN3, DMAC1, CITED4, ACBD6, TOPBP1, UROD, MRPL38, METAP1, SERPINB10, GEMIN6, CHCHD2P6, LCN15, PPP5C, CDK7, ACAT1, PET100, UCK1, DGCR6, TPX2, ABCF1, USF1,
DENND6B, ABCB8, LCMT1, ZFR, LRRC73, MKKS, MDP1, OR8U9, FBXW9, ASB2, EOLA1, TPK1, KIR3DL1, FBXL15, ASPDH, NDUFA13, SLC39A5, COX7C, FDXACB1, AHSG, NHP2, THOP1, C1D, RNASEH2B, EIF1AD,
P2RX6P, C12orf43, TOMM20P4, ANGPTL8, TIMM17B, SKIC2, TCEAL8, SPDEF, PSMD7, WDR24, FASTKD2, FLAD1, TBCD, NAXE, CLUL1, H4C6, VPS25, LRSAM1, CAPNS1, EXOSC9, ANAPC15, ARHGDIG, TPGS1, COG8, DTL,
HPS6, GADD45GIP1, MRPS18A, MTRFR, NDUFS5, ESS2, IQGAP3, AKR1B10, COP1, YPEL5, DDX41, ALG1L1P, MZT2B, AFG1L, SLC29A3, OR10Q1, NABP2, PSCA, USE1, TIMM10, KRTAP26-1, MRPS21, LINC00847, DLL3, UMODL1-AS1,
TMED1, RUVBL2, CHMP6, PLPBP, HAMP, ITGB3BP, UBE3D, OR4C12, RABIF, POP4, TMEM208, ARL16, TPRX1, AP1M2, TFIP11, ZDHHC4, SLC29A4P1, MCRIP1, FGFBP2, PLD4, KRT1, CRELD1, MED16, PPP3CA-DT, R3HCC1,
TOMM6, SLC33A2, CLPB, DTX4, AKR1A1, PARD6G-AS1, DALRD3, C19orf73, PPFIA3, NEK2, KLHL14, NUDT14, MMAB, RFPL4A, SMKR1, GRK6, SERF1A, SLU7, GOSR2, F8, TASL, BAD, MRTO4, DORIP1, MRM3,
EIF3K, SRRD, AP2S1, C19orf47, GGCT, CBX6, SARDH, YAF2, IRAG1-AS1, UBA1, PPM1G, DOK2, DGCR6L, MECR, GPR31, NUDT18, ENDOV, SF3A3, ZNHIT3, CDC42EP3, CCDC124, MYL5, MED19, PPP2R3C, NSMCE2,
SOWAHB, DCAF7, RSPO1, KLHDC9, VSIG4, ACOT2, EGFL7, OR6N2, EXOSC4, MED31, MRPL28, ALKBH2, MRPL55, SMIM24, GATB, FHL3, CHID1, PRH2, HERC6, ZFAND2A, ARPC2, CFAP410, DCTN2, NUDT2, MRPL14,
SEC14L2, FFAR2, RS1, NAA10, MCOLN1, AMDHD2, FGFBP1, TMEM132A, SLC17A3, FBXO40, SPTBN2, THAP3, MEIOB, NDUFS6, FRMPD2, C19orf48P, PUF60, ZNRD2, OCEL1, WDR54, TAT, LOC100287590, HGFAC, APEH, CHIT1,
MYOM2, FAM238C, CXCL14, GRPR, MRPS18B, APEX1, CLBA1, TECPR1, GPR137, CHPF, AVPR1A, MICOS13, NUBPL, ARG1, SLCO2A1, EXT1, KCNK13, CIB1, UBXN11, KHDC1, PPP1R13B, ATP5MF, ERCC1, QTGAL, TMEM186,
DPP10, ZNF2, SLC27A5, LOC644662, ZNF436-AS1, FASTKD4, ZNF628, ADCK2, MPV17, IMP4, NIT1, LOC613038, LBX1, TAF7L, BRF2, MRPS34, RPL31P11, CHCHD5, MON1A, TMEM53, BOLA1, LOC389895, PSG7, TSR1, HAX1,
PCDHB4, ATP6V1E2, AIMP2, ZNF497, EIF3C, DHX36, GPATCH3, RAD51C, GRINA, LOC100128775, IAH1, SLC29A4, MRPL37, C9orf78, FXYD2, MEA1, CTSH, MMP23A, ARHGAP20, USP27X-DT, CCL28, OR8B3, CR1, CCDC178, PNCK,
FSD1, OSCP1, SYPL2, EXT2, SLC28A1, HNRNPUL2, PSMB3, CMTM4, PSMC6, CRSP8P, MGMT, ZDHHC8BP, SARS1, NDUFAF5, PRADC1, CCL3, UBC, FARSA, BORCS8-MEF2B, ZNF517, SH3GLB2, LOC727803, WDR31, TCAP, PSMB6,
FGF21, IFT27, LARP1B, NDUFV1, TSSC4, MRPL40, LYPD8, SLIRP, ZWINT, MVD, DUSP6, COPZ1, TRAPPC2L, MIEF2, VAPA, BYSL, RLN2, ASL, SPI1, ARHGAP28, PSME3IP1, METTL2B, LOC100294362, LOC100129831, DCAF11,
PUS7, NMU, RNASE4, ATP6V0C, NAA38, NAA11, SLC7A3, ANKRD31, FGF6, IQCF3, EXD3, EIF6, RNF19A, LOC440895, B9D1, BNIP1, CIAO1, FAM234B, MTX1, TMEM217, CDC6, PSD4, THEMIS, PMPCA, KNTC1,
UFC1, CYB5D2, ANAPC11, MPV17L2, TGFBRAP1, LOC284072, SIRPB1, VPS28, PTRH2, EHBP1L1, AGGF1, RBBP7, PIN1P1, MRC1, GPX1P1, NR5A2, DMAP1, LOC100287015, ARHGAP44, PPM1M, GALNT1, SYCE3, ARL6IP4, PIH1D1, NTHL1,
COX8A, PSMA6, AP3M2, CEP57L1, PIN1, TPTE2P3, AP3B2, IFT57, GNG3, SLC25A10, DOLK, VEZT, SRM, TSLIG3C, FREM3, UQCRC1, CCL3L1, EEF1A2, TEDC1, OSGIN2, OSR1, EPN1, ASXL3, COPE, GOLGA5,
MRPL33, SLC12A8, RSPH10B, KIFBP, AP2A1, ODC1, CINP, FBXO38, THYN1, HDAC9, FBXO48, SMUG1, MYCNOS, FRG1, EXOSC1, TCERG1L, LRRC24, CCDC158, TMEM160, MRPL54, BSG, C1QA, BNIP3L, RTP1, MATN1,
SAPCD2, PDHB, ASMTL, AGFG1, KIAA1217, ADGRB3, CCNB2, USP2, ANKRD34A, MCM4, PSMB7, ADAMTS7, SCN11A, PDZRN3, ACADS, PEX16, LYVE1, GTPBP6, HSPBP1, RRP36, SFTPD, ZBTB22, ZGPAT, MAP10, OR8H3,
UNC5B-AS1, EMC8, CTH, ANXA8, DHX37, NUDT4, CKB, CMSS1, MPND, TRIT1, ATP5F1E, CCL1, SYT13, ATP6V1F, NANOS3, MLST8, TXN, CHRNB1, TMED6, EPB42, SPIN2B, NEDD8, TP53I13, FAM228A, PRR23A,
MCHR2, BTBD1, ZNF322, DUSP28, FXYD3, RPS19BP1, SDCCAG8, EBNA1BP2, TECTA, CHRM1, PNPLA6, CPSF4, ZNF526, PWP2, DDX28, HCG4B, PMM1, PIAS1, MED21, C1DP3, NDUFA11, DNAJA1, DNM1L, GDAP1L1, PDE8B,
CEP63, COMMD9, PRSS21, MRPS18C, GPRIN1, TMEM234, ASH2L, CHCHD2, TREM2, IMP3, PNMA6A, EXOSC5, CYP46A1, UQCRFS1, NDUFAB1, PDE6H, INSL5, VPS37B, BLOC1S1, PPAT, KRT86, LRRC72, SEMA4F, ATG12, C16orf95,
IFTAP, PSMF1, PRDM11, LOC284600, LINC00938, LINC02901, SF3B5, LOC100130987, TTTY4B, CCDC106, AGBL1, PUSL1, GPS1, PPP1R26, MPO, CCND3, LOC388955, WDR86-AS1, PTOV1, MFSD12, TICAM1, EXOC3-AS1, CRIP2, UNC5D, SMCR8,
GPN2, CDC5L, DCTPP1, LOC100132147, COL23A1, TAF9, HSPB3, MORN3, SELENOW, TAX1BP1, MRPL49, TNNT2, RPL36, PSMG3-AS1, JMJD1C-AS1, H4C9, NOP16, CTU2, AMPH, SCN10A, CDHR2, AKIRIN2, ICAM3, CHCHD6, CASP12,
NDUFS3, VPS33A, PIGB, TMEM38A, PIGQ, GPNMB, ARRDC1-AS1, METTL26, PPEF1, NDUFAF1, DES, RNF215, CEP290, OR11H12, ATP13A1, PGA3, RAB32, RUNDC1, CCDC62, RSPH3, OBP2B, RLIG1, NQO2, PLD3, MEDAG,
FZD3, TANGO6, DBN1, ZNF542P, ATP6V0B, STYK1, GNL1, ECHS1, LOC100128816, SEC61G, NT5M, CNIH2, RHOV, EFCAB6, SERP1, ENO1, LYRM4, BLVRA, IGF2BP1, CFAP418, FOLR2, PHPT1, GFPT1, GALM, NME2P1,
GPX4, FLJ37035, PMVK, RSPH9, DCTN3, SGTA, POLR3A, TRAPPC1, OR1F2P, ALDH3A1, NHSL3, SNAP47, CBLN2, TWIST2, COMMD8, LENG1, AP5S1, CLTB, NUDT22, CYSRT1, RRP1, FADS3, PTGR2, MOCS2, OTUB1,
CEBPA-DT, LOC100289143, EDF1, SDAD1, KMO, AP2M1, CDKL1, SNRPE, SNHG15, DDX25, SLC52A1, HECW2, MAPK12, BAIAP2L2, MRPS16, ANTKMT, OLFML2B, NAF1, GPRASP1, ZFP82, GAS2L1, B3GNT7, RCN3, GPR15, FKBP8,
FIBP, SCYL1, LPAL2, DENND10, GMPPA, ANKHD1-EIF4EBP3, ARL4C, ADPRHL1, TYW3, EXOC8, SYT5, CERS6, TMEM107, SH3TC1, DHDH, BBLN, MTARC2, SLC4A1AP, CNTN5, WASL, DKK2, LZTFL1, TACC3, MYLK3, IPO5,
USP20, XRCC6, ZC3H12B, MSX1, HPR, NDUFB3, GLB1L, PYCR3, LCN9, THUMPD3, CRYBB2P1, NEURL3, PROKR2, GNB1L, SHFL, ARFIP2, AVPI1, KATNB1, CREB3L1, CISD3, ATP6V0D1, TMOD4, PKP3, SCN4A, CSPG4P2Y,
SP8, OLA1, FAM3B, CAB39L, UCP2, CSTPP1, STARD7-AS1, PRKAR1B, HRAS, CCR1, SELENOH, CENPS, NECTIN3, ATG5, ALG13, TRAPPC13, KRT14, DDT, DRC1, GPA33, TUBA4A, GTPBP4, DECR2, ETV6, FAM209B,
ATP5MJ, CCDC85A, SIRPG, TIPE2, GPAA1, PTTG3P, MAP2K5, UBL5, SPTAN1, SATB2-AS1, TCL1A, RFC2, FGF18, THAP4, PRELID1P1, PITPNB, HNRNPR, PKP1, SMIM29, CDIPTOSP, GBA1LP, FDX2, ABI1, NDUFB1, MACC1,
ERAL1, LOC728819, ADCK5, PICK1, TMEM59L, PPIAP31, SGSM3, KCNT2, ANKRD26, CETN4P, COXFA4, CDH13, MDH2, TTC19, ZNF513, EMC3, PPM1K, STOML1, CCNH, KIFAP3, MRPS11, GLYR1, ZNF837, TYRP1, TMIGD2,
FOXRED2, SERPINE1, MAPKAPK5-AS1, PTAFR, MIF, SOX6, PGM2L1, PRSS16, TMEM223, UBE2W, CCM2, RLBP1, EIF3I, OPRL1, ARMC6, CIZ1, KYAT1, DDRGK1, SPRYD3, PSMC1, GK3, OR10G3, NR2C2AP, ZNF557, LDLRAD2,
COMMD4, NUS1, CDCA5, OR9Q1, RIC8A, SNX17, LY86-AS1, HS3ST3B1, KLHDC8B, AQP9, HROB, HGS, EDARADD, CSE1L, RSRC2, STXBP5, NDUFB11, PCYT2, IKBKG, FAM151B, LINC00545, ALPL, CRYBB1, SNUPN, SYP,
FUT7, EIF3G, CDK5RAP1, NXPH2, SLC6A20, PPCS, GNL2, BEX5, GK, ART3, NIFK, GNB4, DIO2, SPTY2D1, CIRSR, RMND5B, DCBLD1, CIBAR1, DHRS9, ZNF419, OASL, SCG3, METTL5, DNAJC19, OXNAD1,
NCAPH2, B9D2, HLA-F-AS1, ATP5PD, EXOC7, TADA3, NLRP11, ZSWIM7, DPCD, CENPBD2P, ZNF540, TIPE1, SNF8, MRPL10, TIMM17A, COPS4, RHCE, AAMP, TMEM203, LRFN2, ZC3H3, KHDC1L, GPI, AMELY, LILRB5,
RASA4CP, KCNH5, ZDHHC1, SPATA24, PARS2, TSNAXIP1, LOC643630, FJX1, EIF3CL, ZMAT2, UBQLN2, RNF31, BACC1, CUL1, NLN, STIM1, PRDM12, CUX2, C3, PITPNM3, MBLAC1, NFYB, VLDLR-AS1, ZNF48, B4GALNT2,
TEKT2, ALOX15B, FZD8, BZW2, C4BPA, SSX2IP, FAM220A, TRAPPC9, IL1RAPL2, COPS6, GTF2E1, IGSF8, SLITRK4, ACKR3, LOC100287728, SAMD1, SNHG11, PPOX, LSM4, GSTA3, TMEM198, DDX49, COL20A1, HTRA2, RARS1,
RTCB, GSTO1, PRPF31, FAM24A, MIR7-3HG, RTN2, PRKACG, CDK20, COA7, PNMA8B, TARS2, LGALS7B, TRAPPC6A, HOPX, TPI1, RANGAP1, U2AF1L4, ZNF622, BRD8, C22orf39, CYP1A1, CASC15, RAB24, MRPL30, KAT14,
HLF, STUB1, LASP1, KRTAP22-1, FDPS, STX8, LRRC8E, GNB2, DDX1, PSMD4, SLX1A, LRRC43, CYP3A4, COG5, ZDHHC16, ERI3, ZFTA, SEPTIN3, LINC01114, NDUFA1, MED18, ATP8B4, NBL1, AP4M1, RNF38,
NDUFB8, CASQ1, NARF, SETDB2, CLDN10, DAXX, SAXO4, FOSL1, GAK, ATG7, LINC02694, GPR22, NT5C1A, POLE4, DUSP2, TRUB2, METTL6, ATP5MC1P5, CD2, LSM3, ZBTB24, AP1B1, KCNH4, PTGDR, MGAT5B,
DGAT2, TNFRSF14, HSD11B1L, HSD17B14, ASB1, ARMC10P1, LONP1, JMJD4, SAT2, ABCB9, CMBL, TMEM52, CST3, GDF2, ARF5, MRPL3, TMEM41A, ROPN1, OR5B21, HAGHL, POLR3B, CCDC167, LOC81691, PGLS, POLRMT,
BLOC1S3, PINK1, INGX, BRMS1L, PPP1R21, RASGRF2, PPP4R2, MRPS2, LOC126170, WBP11, ORC4, UBE2T, TMEM54, PGD, NPM2, GML, PRRT1, ADM5, BOLA2, C1QL4, TRIM51EP, ADSL, CXCR1, CCDC149, RPL29,
ZBTB11, RAB3A, SNRPD2, COX7B, MSH2, SEZ6L2, ALPI, C12orf56, ZNF691, HGF

Low expression (441):
MYLK4, PCIF1, FAM53C, GTF2A2, WDR26, GORASP2, SMS, OTUD6B, RPLP1, TRMT61A, DMXL1, SOCS4, MIPEP, LOC646513, ZNF266, GOLGA8J, ROM1, HPRT1, ZNF761, MANSC1, PCSK4, CD209, FAM157A, SLC22A7, NFRKB,
MBOAT2, SBSN, VAMP4, OTOP3, YDJC, ZNF592, FLJ33534, MED15, TMEM50B, EGFL8, NXN, LENG8, KRTDAP, PIGC, H6PD, DUX4L3, GPR27, CT45A6, AVP, MEF2D, SYS1, USP49, SMARCC1, SLC50A1, ZC3H11A,
TRIM42, NSUN2, MATN3, CMTM2, ALKBH5, MNMIP1, GUSBP1, IFT20, NBPF22P, AQP4-AS1, VAMP5, EIF2AK3, GBA3, FAM95B1, LINC00632, PARD6G, ACP7, TNRC6A, GABRR1, NR1I3, TRIM16L, SUSD6, EFNA2, ZFPM1, PBRM1,
LRRC30, F2RL1, ATP6V1B2, RPS6KA2, LPXN, SOST, WDR5B, CASS4, CASP10, ACTRT1, RBM4B, LINC01061, CXCR2P1, C7orf25, CCR7, NKX2-8, HRC, HORMAD2, EXOSC2, ADORA2A, LINC00472, POTEI, LYZL6, LSR, LOC441455,
SLC43A3, COLEC12, WFDC21P, ZNF717, KCNK17, MED12, SIX1, TNFSF4, PRM3, SPRR4, BMS1P4, PDIA6, PCSK7, HLA-G, NUP188, KISS1R, PLEKHA8P1, TBX3, GREB1L, LOXL3, KRTAP5-3, ATP6V0E2-AS1, SGMS2, ZNF784, KIF18B,
BMP1, KIAA1549, RAX2, KCTD14, ZNF225, FAN1, IL17RE, SPANXA2-OT1, NEBL, PPP6R3, SUPT20HL1, AUTS2, CLEC1A, LOC100133299, TRIM61, SLF2, HNRNPU, LINC01002, PATL1, VAX2, SINHCAF, LOC440461, SLC10A2, TAS2R45, COL1A1,
LOC256374, ZFP41, NUP153, SLC25A30, OR6X1, OR2M2, TMEM278, KRTAP5-8, NEUROG2, SVOPL, LRCH4, FBXO42, RNF212, NAPRT, LOC729409, TTK, WDR97, KRTAP5-9, OR11H4, EPCIP-AS1, TNF, BRIX1, HLA-H, LOC644450, AREG,
CT45A1, ACE2, RHNO1, LOC650157, ZNF443, SLIRP-OT1, GATAD2A, GREM1, MYL4, VPS16, C10orf67, UTS2, DDX43, EBF1, FBXL4, ZNF589, ZNF366, ARHGAP11B, TMEM37, TNK1, LMO2, ITPRID1, OTULIN, MAST4, PERP,
SCAND2P, FLT1, WWP1, CDH24, SPACA5, TRIM21, OR4N2, ABCA17P, RAVER1, FBXO43, ATE1, COL14A1, TFF2, ZNG1F, MAGEA2, GBP2, FUT8-AS1, PABIR1, MAGEB1, MCOLN3, LOC646938, BTN3A1, LOC392196, PYROXD2, ADAMTSL4,
FAT2, FOXD3, ZNF749, LOC100130811, SMIM3, ZNF431, SRSF9, CATSPERE, SERPINB1, TRABD2B, MIA, HGC6.3, TFPI, GNRHR, LOC284912, LOC732272, ACSL5, ARHGEF39, SIK1, SOX7, CDKN1A, LMLN, TAS2R31, NEAT1, ITIH1,
TMEM272, TAS2R43, HCG27, CCDC116, NLRP2, PRND, GOLGA8IP, CERS5, SERPINF2, LRIG2, KRT19, LRRC32, PSMG4, SLC22A5, NRG2, CCDC61, SAMD3, NKAPL, RSRP1, GJB7, ZNF300P1, A2ML1, ZBTB39, PCDHGB3, UNG,
OR2AT4, LMO7DN, LRRC3, SMPDL3B, ZNF311, TUG1, IRX5, PHC1, FOXD1, PIK3R5, S100A9, HNRNPK, FAM193B, SLC51B, DCLRE1C, ZNF595, FAM9B, SUGT1P1, LY6K, CLDN18, OR10H1, INTS8, PROP1, KRTAP4-1, STK10,
IGF2BP2, TNS2, GDF15, NEK9, MYL11, KRTAP5-AS1, POU2F1, TPT1-AS1, ZNF160, EXOSC6, GEMIN5, SPESP1, LINC00997, LOC100289026, RPL3L, SRSF6, FBXL19-AS1, SON, ATAD2B, HERC3, KRTAP5-2, LINC01347, LOC401913, KCNJ5-AS1, MAB21L2,
DNAJB11, IRF2, KRTAP10-3, KRTAP4-11, CCDC40, LOC393078, AFDN, MASP2, LRRC37A3, LOC100130938, DLX3, LINC02078, TAS2R5, F11R, GPR150, NOTCH3, CCL18, GNRH1, ZNF367, KDR, DOLPP1, OR51S1, CARD8, MTG1, NAP1L6P,
RAP1B, CHRNA1, ZNF114, ZFYVE27, C6orf15, ZNF880, SLC12A7, CPA4, MAGEB16, OR2M4, HDAC7, GP1BA, SLC24A5, SLC22A11, DMRTA2, HIBCH, DNAI2, AURKC, INO80D, LOC645752, LTB4R, KCNJ4, UBAP1, PBOV1, SHE,
RSU1, KCNE1, LINC02693, HERC2P2, FLYWCH2, ZNF678, LOC729887, TTLL10, TOP1P2, RBBP8NL, BCL10, HOXB3, PARG, LOC400590, MARVELD1, JCHAIN, RIGI, MMP7, MAJIN, ZNF263, LYPD2, ADAMTS18, MIDN, CCDC50, TRAM1,
TNFRSF10A, TLX3, RRN3P2, SYCE2, NPY6RP, NOX5, SNORD14E, CASQ2, LOC439951, PCDHB16, BMS1P1, OR52E8, CLDN5, CHD1L, ABL1, ZNF580, LOC642929, SNX18, ITPRIP, CD2AP, LRCH3, ZNF239, PI15, TMEM88, TYW1B,
MFAP4, NUDT19, LRRC52, QPCTL, LRRC26, TMEM89, HEATR1, DPEP1, KRTAP4-12, FAM216B, LOC100147773, ZNF705A, ZAN, SPINT3, PIK3AP1, SLITRK6
